Organism: Homo sapiens
Source: Harmonizome dataset DISEASES Text-mining Gene-Disease Association Evidence Scores
Set type: disease
Association: gene-disease associations from automated text-mining of biomedical literature
Measurement: association by text-mining

Genes (236):
CD4, ERC2, CLEC7A, TNF, ACP3, REL, MRC1, CD80, TLR2, POLR3B, SLA2, KCNB1, CLEC6A, HSPD1, CALM3, CALM2, CALM1, IL10, TLR4, RELB, TNFRSF1B, CD79A, NELFCD, POMC, B4GALNT2,
CSF2, GPR75, STK16, ALB, FN1, ALPG, ALPP, TNFRSF18, ALPL, OXSM, CD207, BCAT2, NT5C, MGAT4C, IL4, CXCL9, CD86, RCE1, CARD9, CSN1S1, ALOX5, INVS, CAT, STYK1, SH2D1A,
TRIM37, NBPF10, PSMB1, TGFB1, GNPDA2, MSMO1, RPS19, TNFRSF1A, IL2, BCAT1, MYD88, TSPO, FCMR, TUBE1, GNLY, DYNLT1, ITGAE, H1-2, HSPA4, LTB4R, ERVW-1, BBS9, FOXP3, IFNG, SEPTIN7,
RAG2, CXCL10, GNPDA1, TNFAIP2, PRF1, CDIPT, ANXA7, IFNGR1, GSTZ1, ENTPD5, CD68, IL1R1, RELA, GIPC1, ANGPTL6, SERPINB6, GLO1, CD69, SKI, NLRP7, CTLA4, TBX21, THOP1, TPI1, VEGFA,
LYZ, NT5E, TLR1, FGL2, CCL3, PKD2L1, MDH2, PARVA, NBPF8, SERPINB8, THY1, CD209, MOGS, MDH1, ADA, CD3E, RAET1E, RETNLB, ENO3, NPTN, CFP, CCL5, NOS2, DYNLRB1, CFAP74,
ARF6, CCR5, CCL22, HSD11B2, NADK, FLAD1, F11R, EXO1, LY75, GUSB, MAD2L2, EEA1, HLA-C, H2BC26, H2BC18, H2BC1, H2BC5, H2BC9, RORC, CD40, CBS, TIPARP, CCL27, KLHL27, H2BC7,
H2BC4, GLS, KIR3DL1, HTN3, BTNL2, TIA1, FBXO17, DSG1, ACTG1, BCKDHA, FLNA, KAT5, MMD, LAD1, SUMF2, TES, MEGF6, CYBB, ACTB, CD52, IL23A, IL17A, MCOLN1, MX1, CCL24,
GLS2, RAPGEF1, LAP3, LRBA, CD83, G6PD, CLEC4C, APOLD1, DCLK3, ALOX5AP, SMUG1, PCLAF, FTL, FTH1, SMARCA2, GZMA, DCT, ARPP21, HOXA1, SIK1, KRT16, PTPRC, CFI, LST1, CD22,
DSPP, SLC1A5, MIF, FPR1, ABO, HPD, CLEC3A, ATP11A, CANX, PAX3, CLEC2B, APOD, GSR, ARG1, VAV1, CLEC10A, GLUL, GOT1, DHFR, CR1, PTH, HPGDS, LGALS3, NFKB1, TF,
ITGB2, TUBA1A, CTSA, GAPDH, GOT2, HPX, SERPINA4, PDCD1, TLR5, PRSS21, CENPV

Gene list: primary systemic mycosis
A systemic mycosis that results_in infection located_in human body, has_material_basis_in Fungi, which can overcome the physiological and cellular defences of the normal human host. The primary deep pathogens usually gain access to the host via the respiratory tract. (Human Disease Ontology, DOID_0050292)
